Set: microtubule-based transport
Species: Homo sapiens
Database: Harmonizome dataset GO Biological Process Annotations 2015
Description: Microtubule-based movement that results in the net, directed movement of organelles or other particles from one location in the cell to another. (Gene Ontology, GO_0010970)
Link: http://amigo.geneontology.org/amigo/term/GO:0010970
Set type: biological process

Genes (95):
- IFT56 (intraflagellar transport 56)
- IFT43 (intraflagellar transport 43)
- IFT54 (intraflagellar transport 54)
- WDR19 (WD repeat domain 19)
- DYNC2H1 (dynein cytoplasmic 2 heavy chain 1)
- HTT (huntingtin)
- IFT70B (intraflagellar transport 70B)
- RHOT1 (ras homolog family member T1)
- UBB (ubiquitin B)
- ARHGAP21 (Rho GTPase activating protein 21)
- NDE1 (nudE neurodevelopment protein 1)
- PRKCZ (protein kinase C zeta)
- KIF3B (kinesin family member 3B)
- KIF1A (kinesin family member 1A)
- WDR35 (WD repeat domain 35)
- TTC21B (tetratricopeptide repeat domain 21B)
- CDC42 (cell division cycle 42)
- HAP1 (huntingtin associated protein 1)
- BLOC1S4 (biogenesis of lysosomal organelles complex 1 subunit 4)
- APP (amyloid beta precursor protein)
- SNAPIN (SNAP associated protein)
- BLOC1S1 (biogenesis of lysosomal organelles complex 1 subunit 1)
- KLC1 (kinesin light chain 1)
- NEFL (neurofilament light chain)
- AP3D1 (adaptor related protein complex 3 subunit delta 1)
- MAPT (microtubule associated protein tau)
- DTNBP1 (dystrobrevin binding protein 1)
- RAB6A (RAB6A, member RAS oncogene family)
- AP3B1 (adaptor related protein complex 3 subunit beta 1)
- IFT57 (intraflagellar transport 57)
- PCM1 (pericentriolar material 1)
- UCHL1 (ubiquitin C-terminal hydrolase L1)
- CILK1 (ciliogenesis associated kinase 1)
- COPG1 (coat protein complex I subunit gamma 1)
- MAP1B (microtubule associated protein 1B)
- UXT (ubiquitously expressed prefoldin like chaperone)
- IFT20 (intraflagellar transport 20)
- KIFAP3 (kinesin associated protein 3)
- OPA1 (OPA1 mitochondrial dynamin like GTPase)
- RPGR (retinitis pigmentosa GTPase regulator)
- AP3S2 (adaptor related protein complex 3 subunit sigma 2)
- BLOC1S6 (biogenesis of lysosomal organelles complex 1 subunit 6)
- IFT70A (intraflagellar transport 70A)
- RASGRP1 (RAS guanyl releasing protein 1)
- IFT74 (intraflagellar transport 74)
- BLOC1S2 (biogenesis of lysosomal organelles complex 1 subunit 2)
- NME7 (NME/NM23 family member 7)
- FYCO1 (FYVE and coiled-coil domain autophagy adaptor 1)
- IFT81 (intraflagellar transport 81)
- ARL3 (ARF like GTPase 3)
- KIF5B (kinesin family member 5B)
- IFT122 (intraflagellar transport 122)
- NEFM (neurofilament medium chain)
- AP3M1 (adaptor related protein complex 3 subunit mu 1)
- MGARP (mitochondria localized glutamic acid rich protein)
- SSNA1 (SS nuclear autoantigen 1)
- RAB1A (RAB1A, member RAS oncogene family)
- BICD1 (BICD cargo adaptor 1)
- DYNC1I1 (dynein cytoplasmic 1 intermediate chain 1)
- RHOT2 (ras homolog family member T2)
- SSX2IP (SSX family member 2 interacting protein)
- APBA1 (amyloid beta precursor protein binding family A member 1)
- BLOC1S5 (biogenesis of lysosomal organelles complex 1 subunit 5)
- MAP2K1 (mitogen-activated protein kinase kinase 1)
- KLC2 (kinesin light chain 2)
- CLN3 (CLN3 lysosomal/endosomal transmembrane protein, battenin)
- MAP1S (microtubule associated protein 1S)
- BLOC1S3 (biogenesis of lysosomal organelles complex 1 subunit 3)
- KIF1B (kinesin family member 1B)
- IFT46 (intraflagellar transport 46)
- LCA5 (lebercilin LCA5)
- UGT8 (UDP glycosyltransferase 8)
- IFT52 (intraflagellar transport 52)
- DCTN1 (dynactin subunit 1)
- KIF4A (kinesin family member 4A)
- KIF3C (kinesin family member 3C)
- IFT27 (intraflagellar transport 27)
- KIF13A (kinesin family member 13A)
- CEP131 (centrosomal protein 131)
- CNTNAP1 (contactin associated protein 1)
- KIF3A (kinesin family member 3A)
- PEX14 (peroxisomal biogenesis factor 14)
- LRPPRC (leucine rich pentatricopeptide repeat containing)
- KLC3 (kinesin light chain 3)
- AP3M2 (adaptor related protein complex 3 subunit mu 2)
- BBS12 (Bardet-Biedl syndrome 12)
- HIF1A (hypoxia inducible factor 1 subunit alpha)
- AP3B2 (adaptor related protein complex 3 subunit beta 2)
- PAFAH1B1 (platelet activating factor acetylhydrolase 1b regulatory subunit 1)
- AP3S1 (adaptor related protein complex 3 subunit sigma 1)
- NDEL1 (nudE neurodevelopment protein 1 like 1)
- BICD2 (BICD cargo adaptor 2)
- SPG7 (SPG7 matrix AAA peptidase subunit, paraplegin)
- IFT140 (intraflagellar transport 140)
- SOD1 (superoxide dismutase 1)
